Relations of Homo sapiens TFEC in curated interaction databases, through Pathway Commons

TFEC interacts with DCK (IntAct/BioGRID) [PMID 21988832]; DEFB127 (IntAct/BioGRID) [PMID 25416956]; HNRNPA1 (IntAct/BioGRID) [PMID 21988832]; LPAR3 (IntAct/BioGRID) [PMID 32296183]; MITF (BioGRID/HPRD) [PMID 11818452]; NAPB (IntAct/BioGRID) [PMID 25416956]; SMCO4 (IntAct/BioGRID) [PMID 32296183]; TET2 (BioGRID) [PMID 30404004]; TFE3 (BioGRID/HPRD) [PMID 8336698, 11467950]; TFEB (IntAct/BioGRID/HPRD) [PMID 9806910, 28514442, 33961781]; XCL1 (IntAct) [PMID 33179750]; YTHDC1 (BioGRID) [PMID 34048709]; ZMAT2 (IntAct/BioGRID) [PMID 21988832].